# presumptive hindbrain

Organism: Danio rerio
Source: Alliance of Genome Resources curated wild-type expression
Aspect: zebrafish anatomy

Embryonic structure that gives rise to the hindbrain.

Genes expressed here (8):
- epha7 (eph receptor A7): (Gastrula:75%-epiboly, RNA in situ) PMID:8806819
- fgf8a (fibroblast growth factor 8a): (Gastrula:75%-epiboly, RNA in situ) PMID:9334274; (Gastrula:50%-epiboly, RNA in situ) PMID:9334274; 4 more
- gbx1 (gastrulation brain homeobox 1): (Gastrula:75%-epiboly, RNA in situ) PMID:25556612; (Gastrula:75%-epiboly, RNA in situ) PMID:24427298; 1 more
- hoxb1a (homeobox B1a): (Gastrula:75%-epiboly, RNA in situ) PMID:18929555
- hoxb1b (homeobox B1b): (Gastrula:Shield, RNA in situ) PMID:19341460; (Gastrula:75%-epiboly, RNA in situ) PMID:17522161; 1 more
- hoxd4a (homeobox D4a): (Gastrula:75%-epiboly, RNA in situ) PMID:18929555
- raraa (retinoic acid receptor, alpha a): (Gastrula:75%-epiboly, RNA in situ) PMID:18929555
- rarab (retinoic acid receptor, alpha b): (Gastrula:75%-epiboly, RNA in situ) PMID:18929555

Identifier: ZFA:0000569
Synonyms: presumptive rhombencephalon
Parent terms: is a embryonic structure; part of presumptive brain; part of posterior presumptive neural plate
